Organism: Homo sapiens
Source: Orphanet rare diseases and associated genes

Associated genes (1):
- FLI1 (Fli-1 proto-oncogene, ETS transcription factor): role in the phenotype, PMID:7703487 PMID:22775407

Disease: Paris-Trousseau thrombocytopenia
Paris-Trousseau thrombocytopenia (TCPT) is a contiguous gene syndrome characterized by mild bleeding tendency, variable thrombocytopenia (THC), dysmorphic facies, abnormal giant alpha-granules in platelets and dysmegakaryopoiesis.
Identifier: ORPHA:851
Parent terms: is a Partial deletion of the long arm of chromosome 11 syndrome; is a Alpha granule disease
